Organism: Homo sapiens
Source: ChEA3 tissue library, liver
Content: genes co-expressed with the factor in samples of this tissue

Co-expressed genes (300):
MTCO3P5, MTCO2P5, MARCHF11, NTS, SLC16A14, REXO1L6P, ARSFP1, SLC17A6, RP11-32B5.5, AL590762.10, ELOA3BP, RP11-248B24.5, RPEP4, FRG2DP, OR6K2, OR2M5, RPL7AP66, KCNK9, RLIMP2, OR5D2P, RPS6P23, RP11-652G5.2, OR4A19P, DUX4L18, FMO11P,
SPATA31E2P, SLC6A5, ZNF705G, GRXCR1, OR51D1, UBDP1, RP11-90K18.1, PRR20C, OR5T3, AGGF1P4, SLC6A3, HCFC2P1, RP11-572P18.2, OR10R1P, CH17-223I5.1, BX072566.1, VN1R4, RP11-154D9.1, GS1-115M3.4, LINC02914, MYCLP2, RP11-56P9.11, AE000660.21, RP11-483E23.9, GARIN3,
KRTAP13-1, SERHL2, PABPC1P11, AC062022.1, RESP18, RP11-633G11.1, PHB2P1, OR4G1P, IGLV3-7, KCNMB3P1, MTCYBP17, RP11-61D1.3, RPA2P1, AC144838.2, RABEPKP1, RP11-510P12.1, PGBD4P4, RP11-358N4.5, OR10U1P, BECN1P2, CHST8, DDX18P6, RP11-467P22.5, RP4-551E13.2, PRR20A,
PRR20B, PRR20D, PRR20E, RP11-436P7.2, OR4A15, ZNF72BP, RP11-249L12.1, RP5-891H21.1, PPP1R26P4, GCSHP1, MOXD2P, XXBAC-BPG13B8.11, MTND1P31, AC091813.2, OR4F15, RP11-432M8.5, RP11-317O24.3, RP11-468N14.12, ITPRID1, TCP11X3P, RAB28P4, PCSK1, DEFB104B, OR2J2, CH507-9B2.2,
OR5D3, OR5M13P, PRKACA, HSFY1P1, SUN5, TMCO5A, CTD-2183H9.3, OR8K5, ZNF519P3, UBFD1P1, ARHGAP36, FAM90A28P, OR5D17P, BRD7P6, IGKV3OR2-5, CPXCR1, CA5A, OR8J2, AC079355.1, DUX4L26, KRTAP4-2, RBPJP7, OR5D16, RP11-140I16.2, THAP12P6,
OR7E115P, PAK3, CH507-254M2.6, NPY5R, DDX39AP1, OR10T2, RP11-25C15.1, WDR95P, OR2Q1P, OTOP1, TRIM53BP, LRRC34P1, TRAV11, CST13P, DUX4L45, RP11-89M20.1, RP11-566F5.2, TMPRSS11A, NIFKP7, RP5-905H7.6, ICE2P2, RP4-552O12.1, MAGEA13P, DEFA11P, RP11-231I13.2,
AC009313.2, DUX4L17, RP11-68D16.2, SERPINA15P, RP1-215K18.4, CTD-3233P19.7, AC171558.1, SMIM21, OR6K5P, RP11-317P15.6, SLC9B1P2, DUX4L19, RP11-51E20.1, PHB1P17, NOBOX, FAM90A6P, OR1E1, KRTAP24-1, STATH, IGHV3-57, RP11-241F15.3, RP11-530I17.2, OR5M1, CT476828.21, CT476828.5,
RP11-432M8.7, GEMIN2P2, DUXAP3, FAM47B, PAIP2B, RP11-659P15.2, RP11-103C3.2, RP11-1003J3.1, RP11-574M7.1, RP11-313H3.1, GS1-54N10.1, RP6-60B16.1, VN2R3P, RP11-118M12.1, MRPL15P1, FAM47DP, OR2B4P, CICP26, DCAF4L1, OR5L1, RP11-50O21.1, ROCK1P1, RP11-321E2.2, CLDN5, OR14C36,
RP4-717M23.2, IRX1P1, FCRL4, CTD-2108O9.4, LPCAT2BP, MTCO2P4, CDX4, RP11-379K17.2, OR5AR1, RP11-566K19.9, RP11-299H22.4, KRTAP19-7, RP11-60C6.6, RP11-326L9.2, SYF2P1, GNPATP, RP11-205M3.1, RP11-807E13.2, RP11-576N17.4, OPALIN, SETP16, RP11-1K3.1, OR6P1, SPATA31D2P, ARF1P1,
NMD3P2, ABHD17AP1, SCNN1B, CDC27P1, CTAGE16P, OR51S1, MTCYBP11, THRAP3P1, MRPL42P2, ZNF847P, OR7G2, AC011999.1, RP11-44N12.4, DUX4L34, ABC13-48559800H2.1, RP11-454P7.1, ASNSP6, RP5-1158E12.2, LARP1BP3, RP11-296C13.1, LRIT1, OR8A2P, AC092646.1, NR1H5P, GREM2,
OR10T1P, IFNA14, RP1-142F18.2, TSEN2P1, RP4-667H12.4, CDC27P3, CTA-326K9.1, OR5D13, DEFB125, OR5AP2, SPANXN2, RP1-172N19.4, RP11-158C21.2, OR4D11, MRPS18BP2, KRTAP25-1, RP11-758I14.2, ZNF734P, RP11-55C6.1, ZNF92P2, OR9R1P, CTB-161J7.2, BX682235.1, VN1R6P, OR10K1,
RP11-68D16.1, RP11-191H23.1, NIFKP8, RP11-232D9.4, OR4A2P, KRTAP4-8, PPP1R10P1, REG1CP, TLE6, CRYGA, ELL2P3, DUSP12P1, DEFB136, RPL32P14, AC092570.3, OR5BL1P, CTD-2336H13.1, RP11-345K9.3, RP11-571E6.1, OR10AK1P, RRM2P4, RP11-421N10.1, RP11-196G18.1, OPN1MW, RP11-344G13.2

Transcription factor: LMX1A (LIM homeobox transcription factor 1 alpha)
